# DMRT1

Organism: Mus musculus
Source: Enrichr library JASPAR PWM Mouse 2025
Set type: genes with a predicted binding motif of a transcription factor near the promoter
Resource: https://jaspar.elixir.no/

Genes (2338):
Slamf6, Cd300lf, Dcn, Tyr, Mx1, Borcs5, Tspyl5, Madcam1, Gpr141, Dbnl, Opn1sw, Nrp2, Srsf10, Ifna7, Or2t1, Vit, Scn4a, Or6c6, Tead2, Pcdha9, Dctn5, Mgat4c, Tekt1, Apmap, Aadacl4,
Xpot, Rergl, OR2T8, Dthd1, Eea1, Rnf19a, Pus7l, Cox8a, Or51b4, Psmb1, Pik3cg, ZNF724, Eif2ak2, Hook2, Setx, Rpl15, Sptbn4, Arhgef33, Smim26, Dmxl1, Pecam1, Slc67a1, Ackr1, Neurod1, Bcl11b,
Uba2, Uba1, Sipa1l1, Pklr, Mrpl57, Psd4, Pigh, Akap5, Parp9, Cd24a, Ccnt1, Fbxo40, Trappc8, Nr0b2, Plpp6, Adam7, Insrr, Ormdl1, Dcx, Coch, SFTPA2, Cd55, Wdr70, Vwa5a, Coq8b, SERPINB3,
Spop, Serpinb6a, Pi16, Dnajc5, Slc22a14, Smim34, Lancl2, Rfpl4b, Fgl2, Sprr3, Phlpp2, Fam107b, Ints4, Cldnd2, Galnt9, Lpcat4, Or10d3, SUPT20HL2, Gpr157, Hnf1a, Tmem59l, Scart1, Mtmr2, Clca1, Med30,
Fn3krp, Kics2, Or11g2, Fkbp8, Unc119, Rpl27, Ambra1, Cyp2e1, Catspere1, Tut7, Pdcl, Rab3a, OR7G2, Otx2, Frat1, Dixdc1, Grb14, Lrr1, Garin4, Or10x1, H2ac1, Rp9, Procr, Uxt, Irf4,
Rassf6, Mindy4, Yipf7, Cdk5, Pkm, Tmem87a, Hrnr, Rptor, Litafd, Ptprc, Tff2, OR5K2, RBMY1D, Ttll13, Mib1, Ak2, Gsdma, Liph, Ptprq, Rpp38, Rnf148, Dgkb, Ceacam19, Mterf1a, HLA-DOB,
Or5b3, Pcdhga6, ZNF34, Ehbp1, Socs6, Nanos3, ZNF160, Asb11, Anxa10, Ugt1a6a, Ndufa2, Syt8, ZNF429, A2m, F12, Ipcef1, Myh1, Traf3ip2, Ankrd55, Prrg4, Spmip11, Krtap7-1, Scgn, Fam32a, Ddx39a,
Tmem35a, Csmd3, Glrx, Zfp879, Rbm47, Col28a1, ZNF233, Nup160, Hnrnpf, Gosr1, Cldn20, EIF3CL, Erich3, CTAG1B, Ambn, Pik3c3, Or2y1, Mbd4, Hsd11b1, Nags, Gm14569, Pus10, ZNF282, Pnma8b, Arf5,
Abcd4, Rbbp5, Tafa2, Bhmt, Daam2, Csta1, Pcdhb7, Alkbh8, Clec4n, Tafa1, Bloc1s5, Ackr2, Svs3a, Spata31g1, Egfl7, Hp1bp3, Kmt5c, Ppp1r3c, Spam1, Paqr3, Rpf2, Ptdss1, Uqcrb, Haus6, Rinl,
Terf1, Tmem179b, Fam53c, Hba-x, Fam169a, Cd101, Errfi1, Ociad2, Tmppe, Snrpn, Pcbd1, Or6b1, Stim2, Or4d10, Pygl, Il31, Or51b6, Ppp6r2, Cox11, Lrrcc1, Ciao2a, Gimap5, Rsrp1, Tas2r139, Glmn,
Defa6, Mbd3l1, Fam151b, St6galnac4, Ddx18, Pcdhb4, Plxdc1, Pabpc6, H4C15, Nhlrc2, Septin14, Cmtm3, Scara5, Pcdhb15, Sun5, Prss58, Ankrd45, Cnrip1, KRT6C, Ppil4, KHDC3L, Gpr174, Dmrta1, Htr2b, OR9G9,
Brox, Rpl6, Elac2, Ppp1r37, Gatad1, Uqcrc1, Erich6b, Dnase1l3, Pcdhb3, Trp53rkb, Crispld1, Ccl7, Rfxank, Fgf9, Serpina10, Nipsnap3a, Trpv2, Slc12a1, BTN3A1, Pex2, Riox1, KIF4A, Klhl4, S100a9, Atad1,
Slc16a1, Or9g4, Ralb, Myo1e, Vstm2b, Nme7, Hkdc1, St3gal4, Smim40, Frmpd4, KIR2DL4, OR4C6, Mageb6-ps, Ndufb11, Taf2, Krabd3, Fam114a1, Map2k2, Pnkd, Ptrh2, Lig4, Izumo1, Cd70, Wnt8b, OR2AK2,
Pofut3, Cnbd1, Orc5, Gpr50, Fan1, Slc30a10, Bmp10, Hsd17b4, Cdk16, Snx11, Tmprss3, Tm7sf3, Ska3, Sparc, Foxn2, Txnip, Slc25a43, Pcdhga4, Gli3, Cpq, Zfp775, Cdon, Agxt, Or10q1, Bpifb6,
Rplp1, Rdh16, Pde1b, Nlrp1a, Pex26, Cidec, Ubxn6, Ly6l, Gfra4, Soat1, Fmo4, Pax1, Kcnk18, Sema3d, Septin6, Ascl3, Ccdc181, Prr19, Rab33b, Sspn, Ppig, Slc17a3, Bcl7a, Mrs2, Tubgcp3,
Slc2a2, Rpgrip1, Ccdc172, Or8a1, Mrpl45, Pbld1, Abcc1, Arid5a, Pclaf, Prpsap2, Mrnip, Tex26, Anxa11, VN1R5, Drd4, Rad21l, Uts2b, Dpep2, Spocd1, Armh2, Adgrl4, Or6s1, Otud5, Ska1, Tff1,
Ifit1bl2, Mrps34, Kpna1, Hfe, Brcc3, OR10G2, Rrs1, Stap1, Iffo1, LY6S, Samsn1, Dnajc17, Fat3, Klhl13, Trub1, CYP2A7, Cyp27b1, Tnni3, Zkscan1, Tex38, Dctn4, Fbxo34, Sack1f, Cfap299, Tfap2d,
Smc4, Mtrr, Foxn3, Aasdhppt, Serpini2, Eqtn, Adck5, Tlr8, Ggps1, Kansl1, Il17f, Pms1, Iqcm, OR13C8, Gpsm2, Mocs1, Mrpl3, Tmem242, Acap3, Ifnk, Asprv1, Or6f1, Ddit3, Col27a1, Slc68a1,
OR8G3, Kctd4, Trp53, Fundc2, OR5AC2, Uaca, Gramd4, Ctdp1, Tmod1, Pbk, Slc13a1, Ugt2a1, Ptpra, Fnbp4, Edc3, Smco3, Slain2, Ift43, Tmem17, Chchd2, CLDN34, Laptm5, Nubp2, Mug2, Rbm7,
Eng, Pam16, Hpse, Or5al1, CEACAM21, Tpte, Plaat5, Rtp4, Rad51b, Thumpd1, Pttg1, Pdzd2, Aadacl2, Grb10, Megf10, KRTAP10-11, Pgghg, Minar2, Heatr5a, Tmem200a, Snx24, Cavin4, Nudt1, TAS2R14, Pecr,
Med29, Fyb1, Uchl1, Calcr, Cox7b2, Atp6v1e1, Tmem38b, Klhl32, TAS2R10, Myh8, Ankrd31, Adrb3, Rragb, DYNLT1, Kng1, Reep4, Crisp2, Ints5, Dcst2, Krtap3-3, Bcl2l12, Eif3e, Gripap1, Cd96, Cdk5rap2,
Nhlrc1, Papolb, Oxsm, Rlig1, Fam131c, Cfap20dc, Pcdhga2, Lpp, Zfp329, Or52r1, Ebag9, Or2at4, Zranb2, Abcc12, Mrps24, Cimip4, Rimkla, N4bp2, Xrcc6, Kcnh7, Or4a15, Sec11a, Tmem82, Pxdn, Vsig1,
Or8b3, Tmem186, Rad51, Ctso, Eif1ax, Gpr52, Or9i1, Zbtb32, Or2d2, Fgf7, Rnf128, Fto, Tomm20l, Or52n2, KRTAP5-11, Tbc1d8b, Mapkap1, Cbln4, Chn1, Med10, Mrps17, Serpina1f, Ndufs4, Nde1, Fabp9,
Cops4, Fam8a1, Klf17, Csnk2a2ip, Zfp2, Adig, Ctrb1, Nmral1, Ypel1, Hebp1, Ankdd1b, Shfl, Gfm2, Tatdn3, Cd37, SLX1A, Pigs, Or10g3, TPD52L3, Adgrd1, Sec62, Kdm4c, Zkscan7, Lyz1, Vps37a,
Psma4, Ptpn9, Gstm3, Prss2, Abhd13, Ube2g1, Atp1b4, Rcc1, Nrxn1, Cxcl17, Rpain, Mpeg1, Psmd13, Marf1, Or4c12, Or2h1, OR7D4, Mims2, Pcp4, Or10a2, Rimklb, Lrrc46, Nanos2, Or51e2, Il36rn,
Lmtk3, Rigi, Tox3, Man2c1, Tnfaip6, Pmfbp1, Retnlb, Zdhhc4, Palm, Alg2, Chrna1, Myadm, Or4a47, Tmem139, Zfp507, Metrnl, Nif3l1, Bglap, Thoc2, Plrg1, Trim43b, Ddx19a, Palb2, Abcb5, FAM9B,
KRTAP13-2, Ace2, Or10v1, Dlc1, Il24, Cox20, Chrna2, Gimd1, Acbd5, Nme8, Smim31, Nox3, Etv3, Carm1, Prdx5, Trim50, Saal1, Dcbld2, Or51g2, Xrn2, Cd36, Rpl29, Arl2bp, Rfx5, Zzz3,
Ric3, Gpr65, Zfp428, Ift80, Asdurf, Coro1b, Lipi, Ucma, Suclg1, Slc25a34, Bcl2a1a, GOLGA8G, Or1n1, OR5T2, Pusl1, Elp3, DNAH7, Spg11, Grep1, Zc2hc1a, Ift56, Plekhs1, ZNF780A, Dpp10, Srp19,
Mterf4, Or4q3, Melk, Tpk1, Tmt1a, Eif2ak4, Alyref, Or2w1, Mmp16, Ftsj1, Kif6, Dmap1, Or2l13, Tmem101, Lgi4, Il13ra2, Olr1, Tjp2, Acot13, Ttpal, Lmtk2, Abcc2, Tbata, Mocos, Spns1,
Or2w3, Scaf1, Gjd4, Mpp4, Eci2, Tmem161a, Taf1c, H2bc4, Fbxo47, SLCO1A2, Oat, Gdf10, Slc15a2, Slc4a1, Nans, Ccn5, OR5W2, Adra1a, Saa4, Unc50, Lrp10, Samd8, OR2A1, Zfp652, Eif4g1,
Yju2, Pde6d, Cisd1, Or10w1, Rgs21, Tspo, OR5L1, Fam234b, SLCO1B1, Zfp598, Rassf10, Tfeb, Snapin, Kcnj10, Cylc1, Wnk3, Acad10, Tars2, Selenbp1, Dnmt3b, Exosc10, Stimate, Lsm8, LTO1, Thoc7,
Rrp12, Or56a4, Hmox2, Casd1, Ttc5, Dclre1a, Pcmtd1, Pcdhac1, OPN1MW3, Nfkbiz, Taf9b, Cntn6, Eya3, Zfp280d, Dact1, Fibp, Spin4, Gpr143, Cul1, Uqcrfs1, Mmd2, Dnajc5b, Ddx24, Cldn10, Zdhhc5,
Rsbn1l, Tcp1, Orm2, OR14A2, Rnf17, ZNF286A, Taar9, Lrguk, Kif2c, Pcdhga7, Aebp2, Pom121l2, Tktl1, Trdmt1, Cog6, Gtf3c2, Itk, Nr2c2, Or4k2, Enox2, Pdcd1lg2, Npvf, Abhd12b, Riok2, H2BC5,
Pp2d1, Slc16a11, Pou2f3, Cpa2, Slc3a1, Col23a1, Fastkd3, Pglyrp3, Rtl9, Nppc, Zc3h6, Meiob, Gp2, Hsf2, Zan, Cpne2, Prickle3, Ms4a13, Dbx1, Or4k5, Gatb, Slc39a2, Tchh, Elmod3, Dmd,
Or5an1, Gpt2, Nlrp12, Map3k6, Blvrb, Tmem70, Rad17, Ldb2, Scpep1, Hps6, Lrrc9, Cstl1, Selenok, Mrgprx1, Mtln, Gpa33, Hao2, Chaf1a, R3hcc1, Cenpk, Krt36, Zfp128, Rpap2, Mterf3, Scgb3a1,
Clec12a, Pdpk1, P2ry13, Musk, Ing5, B3galnt1, Srp54a, Snai2, Bmp5, Sdhaf1, Babam1, Pemt, Palld, Rhag, Gpr34, Trpc5os, Cenpo, Hace1, Pex13, Scd1, Rbks, Tmc7, Gfpt1, Fabp6, Vsig10l2,
Gldc, Cask, Rtp1, Crls1, Pcnx1, Psmd11, Baat, Mettl5, Lman1, Slc30a4, Spmip2, Ccng2, Pex12, Tia1, MS4A6A, Ndel1, Pdzd9, Zmat2, Mindy4b-ps, Spag1, Fcer1a, Vasn, Abcb1b, Noto, Calhm6,
Med21, Gcg, Eps8l3, Ccdc13, Sri, Echdc1, Oprd1, Spata16, Cep135, Tti2, Mboat4, Elp2, Dnajc19, Gper1, Or5d16, Ufsp2, Cnep1r1, Cxcr5, Rbm10, Nr5a2, Wbp2nl, Cndp1, Ctsw, Atp6v1b2, Hrob,
Asah2, Il1rl1, Zc2hc1c, Mmp13, Ido1, Zkscan4, Naa20, Gbp6, Vamp4, Ufl1, Dok5, Actr5, Taldo1, Mageb18, Eif2b5, CLEC4C, Retsat, Ush2a, Ksr2, Nek10, Isca1, Il2ra, Amelx, Or4f17, Plscr1,
KRTAP4-3, Ppp1r36, Efcc1, Or10g6, Or6c76, Ccdc134, Kprp, Eef1akmt4, UGT1A3, Aspdh, SERPINA3, Dclre1c, Cep112, Isca2, Scn10a, Atf6, Clec1a, Dapp1, Pou2af2, Grin2d, Sp9, H2ab2, Pds5b, Fndc7, Ctla4,
SLC22A9, Smim10l1, Sfmbt2, Rpl14, Bst2, Ppp1ca, Aox1, Rnase10, Ccdc74a, DEFB113, Chchd4, Ripk2, Mogat2, Hsd17b11, Kif13b, Pigc, OR5P2, Mpv17l2, Vstm4, Bpifb4, OR7G1, Tmem154, Ppp4r3c1, Agmat, Slc9a3,
Tgds, Chd8, Postn, Mss51, Mtnr1a, Tac4, Twf2, Cpxcr1, Or5b12, Ifnb1, Hid1, Pacsin1, Clk4, Pcdhb9, Oosp1, Clrn3, Adamdec1, Snu13, Il17d, Robo3, Tango6, Aif1l, Mob1a, Kcna10, Polr1a,
C4a, Tfap2b, Tdo2, Gtf3a, Sepsecs, Prps1l1, Ces1g, KHDC1L, Itgae, Gp1ba, OR8K5, Zfp281, Or4l1, Mageb5, Spata6l, Ocrl, Fut8, Pcdhga10, Dnajc18, Atat1, Atp6ap1, Rgs18, Tifab, Atp9b, Mapre2,
OR2A2, Sarnp, Polk, Themis2, Ogn, Pogz, ZNF449, Crisp3, Acox2, OR2AJ1, Serpina7, TAAR8, Nusap1, Spink4, Cdh4, Pdgfrb, LGALS14, Tmem218, Gk5, Fam227a, Rtel1, Fanci, OR11A1, Marchf2, Taf1a,
ZNF420, Gfral, Oxnad1, Wdr5b, H2bc15, Tmem145, Tmed7, Prl, Kbtbd8, Ms4a5, Rpl35, Nufip2, Zfp296, Pdgfd, Ctsc, Polr3c, C1ra, Ndrg3, Lhpp, Trim13, Fkbp3, Mybl1, Blmh, Tirap, Mrps15,
Lum, Sufu, Gp5, Sema4f, Pcdha1, Nmnat1, Rhobtb3, Sh3bgrl, Rdx, Otog, Taf5, SERPINA1, Zfp488, Ang, HLA-DOA, Usp40, Sucnr1, Wdr24, Spink13, Pmch, Ifit3, Snrnp200, Hdac4, Or10j5, Malrd1,
Oip5, Or6c74, Rab27b, Rufy2, Cep126, Ect2l, Cdk7, RHCE, Cdrt4, Zbtb24, LILRB5, Ccdc106, Ifi44l, Stxbp4, Lin7c, Fstl1, Ccdc201, Hbq1a, Atoh1, Gosr2, Rnf138, Rnpc3, Ugt3a2, Cep152, Tmem115,
Leng8, Igfbp4, Col3a1, Msantd5, Nlrp5, Trim38, Tmem200c, Armc12, OR14C36, Fyn, Exph5, H2ac21, Susd2, Fth1, Sema6a, Or4k1, Wdr45, Pigyl, Tada1, Gimap1, Ldlr, Dux, Etv1, Xcr1, Or6c65,
Nup88, Mthfd2, Rhobtb1, Dpy30, Pcdhga1, Or4n5, Cckbr, Chmp7, Prss27, Rbis, Crb1, Rps13, Jchain, Pfdn4, Abi3bp, Son, Pln, Psmb6, Pcdha4, Sycp1, Fdcsp, Cul3, Uevld, Ufd1, Pum2,
Pygb, Anxa13, Drp2, N4bp2l2, Tle7, Cd247, Nlrp9b, Magea10, Capns1, Ube2q2, Or4f6, Vcam1, Gnas, Or11h7, Klrb1, Pla2g2c, Or8d1, TRIM6-TRIM34, Arih2, Mthfsd, Or11h4, Sumf1, Or2i1, Klk1, Pid1,
Nvl, Galnt5, Or4c11, Micu2, Or4s2, Miox, Phf24, Fbxo43, Ndufaf3, Kmt5a, Or56b1, Il1rl2, SPATA31D4, Serpina6, Fgf16, OR7G3, Ces5a, Ap5m1, Polr1e, LOC112694756, Tm2d1, Bola1, B4galt3, Ptn, Lalba,
Khdrbs2, Zc3h12b, Adat3, TCL1B, CLEC18C, Tmem126b, Lipf, Serpinb9, Or1m1, Erich2, Znrd2, Gstp1, Pate3, Or52b4, Mmp7, Ms4a14, Or6c2, Zfp865, Cfap418, Zcchc12, Hao1, KRTAP13-3, Hbs1l, Dohh, CES2,
Slc10a2, Opalin, Rps6ka3, Nlrp4e, AQP12B, Lrrc10, Hsd3b1, Luzp1, Chrna5, Acsl5, Aoc1, Lsm3, Ktn1, Ndfip1, Ocel1, Phf11, Anapc7, Zranb3, Apcdd1, Brip1, Pla2r1, Coasy, Prkcg, Ffar2, Uba3,
Cycs, Bmp3, Mad2l1, Tpgs1, Sgip1, Noazfp, Exog, Tacr3, Or51i2, Ky, Hdac9, Dyrk4, Snrpe, Sar1b, Lipt1, Tas2r146-ps1, Tipin, Srp14, Fhl2, Il2rb, Cav2, Fsd1l, Nop53, Rep15, As3mt,
Myh10, Atp6v1e2, Clec1b, Rd3l, Tpcn2, Nsmaf, Mrpl19, Tex47, Sh2d4a, Tmem106b, Or8u3, Vhl, Lypd6b, Apbb1ip, Rsu1, C1galt1c1, Carmil2, Msra, Otogl, Rad18, Pla1a, Rfc2, Bcl2l15, Lag3, Mrpl23,
Upk3bl, Rgs20, Riox2, Cd300c, Rpl38, Lcn8, Cxxc1, Fpr2, Zfp239, Mtm1, Or2v2, Or6b3, Serpinb2, Rxfp1, Metap2, Or6k2, Dnajc5g, Tomm70a, Fer, Irak1bp1, Or13a1, OR5F1, Phka2, Nsun3, Pzp2,
Xrcc5, Lypd4, Mcph1, Ppp1r26, Cyp1a1, Rimbp2, Tbp, Ivd, Zmym1, Fabp12, Mmp12, Tmem54, Snx8, Cmpk2, Enam, LOC107987479, OR7A17, Mknk2, Or5m9, Rab33a, Cd86, Pnisr, Msantd1, Romo1, Cks1b,
Slc38a1, Thoc5, Apol7a, Pdcd1, Dsg1a, Kash5, Plpp5, Or5k3, Msr1, Dspp, Sf3b5, Fyttd1, Ccdc30, Apoa4, Phactr1, PGAM4, Parm1, Samd7, Abracl, Insyn2b, CYP4F2, Or6c3, Fa2h, Vrk1, Tmem41b,
Mtmr11, Rrh, Cpsf6, Tex11, Glipr1l1, Or4c15, Or10a3, Trim5, Kifap3, Kdm2b, Deup1, Itih2, Angptl3, Mapt, Krt33a, Rnaseh1, Kcnj13, Desi2, Lrrc19, Aar2, Serpina5, Gins3, Ugt1a7c, Bnip3, Fcna,
OR8H3, Nfkbid, Or8d2, OR4C45, Eloa, Rimoc1, TAS2R7, Tgif2, Mpz, Aldh3b2, Noxred1, Phka1, Pcdhgc3, Sgo1, Stk35, Pnldc1, Tiam2, Retreg1, Dhdds, Cul2, Psmc1, 2510039O18Rik, Snx1, Dnaaf6, Trh,
Pign, Srbd1, Cfap126, Sez6, Mrpl10, Neurod4, Zfp143, Lztfl1, Trim32, Ankrd22, Pgap1, Cngb3, OR5M1, Selenop, Pfdn1, Flt4, Prxl2c, Tex10, Casp7, Kctd14, Strada, INS, Phex, Tmem174, Pole2,
Omd, Gnpda1, Ptrhd1, Cyb5r1, Or9k2, Mmp27, Nol8, C1qtnf7, Degs1, Ndufa3, Ncapg, Sirt3, Zc3h8, Cdc123, Tle2, Nup155, NUTM2F, Rtn2, Slc7a2, Itprip, Srms, Itgbl1, Actrt2, Zfp770, Or2ag2,
Sec24a, OR52E6, Mylk4, Nup107, Haus5, Pls1, Spmip10, Tmem183a, Or4b1, Frrs1, Tceal8, Arpc1b, Fcsk, Trappc3l, Csnk1e, Lrrc20, Or4e2, Arl14ep, Yes1, Crocc2, Tbc1d12, CYP3A5, Spata31h1, Sh3rf2, Utp23,
Zbtb20, Atp6v0e2, Mrps10, Gmpr2, Tnfsf15, Sh2d1b1, Rgs22, DEFB105B, Nodal, Or5ap2, Mgam2-ps, Tmem39a, Lrrc58, Slc27a6, Sec16b, DEFB115, Cnot6, Dscam, Dipk1c, Tmem126a, Or51a7, Fam216b, Pmm2, Lpl, Gadd45g,
Zfp263, Gabarapl1, Higd1c, Dlec1, Abhd16a, Macroh2a1, PRR23B, ALPP, Piwil1, Fbxw9, Sub1, Dnaja3, Anapc13, Ascc2, Ccl8, Ran, Sptssa, Ryk, Gcnt3, Ppef1, Srcin1, Apom, Potefam1, Mboat7, Mrpl49,
Ugt2a3, Ubl4a, Pcdhb5, Mfsd12, Mmp8, Mrpl37, Lrrc43, Pmel, Ubxn7, Glb1l3, Acot1, Mtrf1, Fibin, Hivep3, Pcdhb16, Letm2, Smpdl3a, Huwe1, Eif4a2, Tmsb10, Rexo1, Kxd1, Or5d14, Zfp579, CCL21,
OR4C46, Supt5, Apob, OR4A16, Pex11g, Faf1, Ccl27a, Sdc4, Larp7, Ear3, Hemk2, SPATA31F1, Atg2a, Arl9, Iah1, Samd3, Nnt, Tubgcp4, Or8k3, Pik3ap1, Trim59, Homez, RIMBP3C, Vps72, Med13,
Ms4a18, Nprl3, Atp6v1g3, Ccdc34, Taf1d, Dhx38, Fkbp5, Galp, Nlrp14, Dmtf1, Ubqlnl, Qrfpr, Dhrs7, Colec11, Or1d2, Cela3a, Nckap5, Plppr5, Nsa2, Ginm1, Barhl2, Sult2a1, Stmn2, Usp2, Lair1,
Rtcb, Fam133b, Ldhc, Slitrk1, Nqo2, Coa5, DEFB4B, Usf1, Gns, Scrn2, Tmem169, Prpf8, Npc2, Usp44, Med7, Or13c3, Slitrk6, Saxo1, Mospd2, Ogfr, Necap1, Acot6, Glis3, Pcdhb12, Rag2,
Taar2, Tmem230, Fshb, Kcnj1, Pwwp3b, Erich5, Srl, Eif4a3, Cripto, Spink1, Hnrnpc, Ogt, Dcakd, Aanat, Hacd2, Or6k6, Champ1, TP63, Spidr, Tlr3, Lrriq4, Ddx52, Mecr, Alg3, SPINK9,
Sox2, Pla2g1b, Pcdhga9, Usp32, Sofu1, GTF2IRD2B, Tmprss11a, Rpl36al, Zmpste24, Cpne1, Creb3l3, Bik, Gja10, OR7E24, HBE1, Bag3, Cdk17, Tmco2, Glb1, Tefm, Spmip6, SPDYE21, OR5T3, Usp8, Ccdc93,
CCL23, Pkd1l3, Akr1b10, Ppp1cc, Gnat3, Tln2, Dock1, Cdc37, Dynlt2b, Arhgap28, Nsd3, Timm22, Slc27a2, Or5i1, Amtn, Acaa1a, Mrpl13, Lzts1, Clps, C3ar1, Atmin, Abca6, Ube2v2, Ints8, Or6c70,
Atosb, Gapt, Mtap, Or51g1, Rasl12, H2ap, PRAMEF7, OR4X1, OR10H3, Pcca, Mapk8, Lzic, Llgl1, Stpg2, Mef2c, Chic1, Frmpd3, Eno1, Serpind1, Cd200r1, Gorasp2, Egr1, Tesk1, CYP4F12, Or4e1,
Pcdhgb6, ZNF566, Upk3a, Hspe1, Fmr1nb, Artn, Ttc34, Zfp583, St3gal2, Cdc5l, Klrd1, Nol6, Vnn1, Dtwd2, Cep250, Mcat, Kank3, METTL2B, Kri1, Rmdn2, Fam237a, VN1R4, Xkr5, Ipo9, Fasn,
SERPINB1, Tmem212, Sft2d2, Srsf4, Znhit3, Atp7b, Mctp2, Trappc9, Senp5, Zbtb18, Gstk1, TNFRSF10D, Zfp524, Ackr3, Nicn1, Lrp12, Bche, Cndp2, SLC60A2, Gzmb, Mpzl1, Chia1, Tnfrsf19, OR10AG1, Usp6nl,
Cimip7, Scarb2, Ddx56, Setbp1, Ca1, SERF1A, Agbl4, OR51C1, Or4d11, Colec12, Lce1m, Htra1, Tmem42, Kalrn, Tmem207, Angel1, Drc11l, Gemin8, Rhcg, Zfp800, Rnf115, Slc15a3, BOLA2B, Klhl14, Fbxl18,
Antxrl, Pde1a, Myo7b, Ceacam18, Vsig2, OR8G5, Ccdc120, OR5P3, ZNF845, Prlh, H2al3, Mgst2, Isl1, Clpp, Lpin2, Aldh4a1, Col4a6, Usp9y, DYNLT2, Nts, Mmrn1, Drc7, Atp13a3, Polr3e, Pard6g,
Soat2, Acot4, Nadk, M6pr, Manbal, Rbmx, Sos1, TAS2R13, Ubxn4, REG1B, Txnl4b, Srgn, Oas1b, Il1r2, Nsun5, Rbbp8nl, Scube2, Pmepa1, Slc34a2, Or8b12, Tgfbrap1, Btbd6, Slc7a13, Ttc32, Rida,
Fabp2, Stx12, ZNF121, Or52a5, Mrps35, Psmd2, Or5d3, Itgb2, Mns1, Lztr1, Slc14a2, Gclc, Inhca, DEFB132, ZNF570, Nat8, Nupr1, ZNF892, Tmem270, Sft2d1, Aqp8, Arln, Slc37a1, Cfap43, Itga10,
Myo7a, Or52e4, Hnf1b, Wt1, Foxc2, Apobec4, Krtdap, Slc19a1, Ccdc60, TGIF2LY, Cdh19, Nherf4, Zfp638, Fosl1, Arl10, Rab36, OR4F29, Gtf3c3, Apoc4, Fam186a, N4bp2l1, Tceal9, Rpgrip1l, Tulp2, Josd1,
Pcdha11, Washc4, Polr1b, Lysmd3, Cma1, Zc3h15, Six5, Get1, Dnmt1, Wdr74, Rnf224, Rora, PPP1R2B, Spryd3, Banf2, Irf9, Pmpcb, Xirp1, Nutm1, Prr15, Slc25a21, Ift70b, Iqck, Kif13a, Ttc14,
Gabrr2, Pi4k2a, Kif4-ps, Nr1d1, Fmnl3, Mrpl16, Tm9sf2, Cerkl, Ndufb6, Ipo7, TRIM22, Bex3, Clec2d, Serpinb13, Add3, Parvg, MIURF, Ssr1, Slc2a12, Aif1, Fbxo27, Slc48a1, Hsd17b10, Fancl, Helq,
Pik3ip1, Aldob, Itm2c, Or6k3, Nedd8, Unk, Fcrla, Fcrl1, Bbox1, Klrc1, Or56a3, Kctd5, Or3a1, Ddn, Tsg101, Spns3, Tpd52l2, Tnfsf10, Brms1l, Tmem33, Dsg4, G2e3, Lsm10, Srpra, Pot1a, Phyhd1,
Bahcc1, Nr3c1, Cwc22, Gpnmb, OR10H2, Ciroz, PWWP4, Slc5a12, Vps39, Zfp219, Cish, Spata17, OR5K4, Bfar, Slc7a8, Has2, Krtap26-1, Ccdc28b, Dph3, Mpc1l, Bean1, Erap1, Armh4, Pigg, Mterf2,
Arhgef11, Nrde2, Spc24, Kyat3, SPIN2B, Prune1, Spock3, Pcsk1, Klk6, Sptlc3, Rfxap, Tagap, Alas2, Pcdhgb2, Flg2, Bsph1, Mok, Pex6, Vps11, Il18r1, Pinx1, Arhgef5, Kars1, Slc22a13, Aunip,
Pcdhgb5, H2bc13, Golt1a, Anks4b, Srrm3, Jkamp, Tmprss11d, OR4C16, Saxo5, Ms4a8a, Or5d18, Gmnn, Cep57, Cd209a, Lrrc74a, Adam20, Tpp2, Pcbd2, Pcdhb14, Cops6, FPGT-TNNI3K, Mrps18c, Srcap, Tmprss15, Pik3c2b,
Rpl22l1, Xpc, Sema3c, Pcdha10, Lipm, Sgcg, Or2a14, Tub, Vps41, Hif1an, Clec16a, Or2k2, H2ac4, Wrap53, Abt1, Asz1, Phyhipl, Kif23, Adam29, Sirt6, OR2T7, Dnaaf10, Prdm14, Pigm, Kif20b,
Gbp5, Saraf, Ctss, Specc1, Tm9sf4, Pdap1, Btnl2, Ipp, Sirpb1a, Psma5, Pcdha8, Pxmp2, Or10g9, Tppp2, Slpi, Prxl2a, Ganc, Nlrp10, Hexim2, ZNF558, Anapc5, Ubd, Gal3st3, Arhgef2, OR5H15,
Nfu1, Gzmk, Rnf7, Or51i1, Ccdc169, Tmem45a, Supt4a, Ankfy1, Med4, Fbxo17, SSX4B, Ddx23, KRABD1, Pdia3, LPA, Adra2a, Gucy2f, Lpcat1, Gprc6a, Tsen15, Ndufs5, ZNF519, Smim8, Lmod2, Spink14,
Cyb5b, Acrv1, Snrnp27, Or4k15, Uchl3, Epc1, Il21, Rbbp9, Asb8, Marco, Sema3e, Csrp1, Nudt5, Cops3, UBE2L5, Tsr2, Dync2li1, Cmtr2, Tdp2, Terf2ip, Or51q1, Drosha, Mpg, Or10ad1, Pdia4,
Ric1, Pold4, Catsper2, Rhog, Klhl24, Vdac2, Colec10, Umod, Cdh5, Ermard, Mpzl2, Abcb11, Ccdc200, Brix1, Nol12, Pnpla8, Ackr4, Fam53a, Sema3a, Cox5b, Cdc40, Ankrd37, Nefl, Pigt, Taf9,
Mtf2, Sys1, Phf6, ISOC2, Mta2, Ldhd, Coa4, Mnat1, Stk24, Nup62cl, Fgfr1op2, PYDC1, Rnase6, Dhtkd1, OR2T5, Rem2, Eif4enif1, Pcdha2, Nop58, Kbtbd12, Tex19.1, Mmab, Fbxw20, Atp13a4, Cpa4,
Ifi211, Pcdha5, Fzr1, Mapk3, Akap9, Ubap1l, Ndufb5, Dbr1, Ca3, SLFN12L, Sntn, Neurod6, Fgb, Il4, Cdc6, Rgs4, Slc4a1ap, Slc29a3, Zfpm2, Spink7, Ypel5, Lrrtm4, Sppl2a, Sycp3, Otor,
Ctnnbl1, Kdelr2, Kcns1, OR4X2, Ccdc70, Ccdc22, Il11ra1, Or51f1, Dalrd3, KRTAP4-5, Tmem184c
